Gene list: GET4
Species: Homo sapiens
Database: Harmonizome dataset Pathway Commons Protein-Protein Interactions
Description: golgi to ER traffic protein 4 homolog (S. cerevisiae).  (NCBI Entrez Gene Database, 51608)
Link: http://www.ncbi.nlm.nih.gov/gene/51608
Set type: interacting protein
Association: protein-protein associations from low-throughput or high-throughput protein-protein interaction data
Measurement: association by data aggregation

Genes (194):
ATP5PD, MYL6B, MAGED1, EZR, RAC1, STUB1, CLDN3, RALB, UFD1, CD81, PDE12, ARF5, ANXA11, RACK1, RAB8A, ARF1, TRAPPC3, NIBAN2, RNF7, RBM45, VCP, RDX, RHOG, ACTG1, DPP3,
MYL12A, COPG1, KPNB1, KIF5B, VAPB, MLF2, TRIM28, CSE1L, ACTB, SPTAN1, G3BP1, NIPSNAP2, ITGA2, AMFR, AMBRA1, NPLOC4, HSPB1, HSPA4L, RHOC, FLNB, RABL6, HLA-A, FLNA, DNAJB12, KAT5,
SLK, COPZ1, AP2B1, LRRFIP1, PLXNB2, SRP68, CD46, IQGAP2, CDC42BPB, RANGAP1, CUL5, CAPNS1, UBL4A, PRKCSH, IQGAP1, CDKN1A, MX1, DNM2, FAF2, ARCN1, TSC22D4, RAB11A, SPTBN1, EXOC2, CUL2,
SGTA, TMEM160, CSK, VPS4B, MTA2, FKBPL, CPNE1, KIFC2, PLK1, ANXA6, MAZ, STX3, TTR, NAA15, WASHC3, EML4, UBR2, MSN, MLF1, ITGB4, TNFRSF14, MAGED2, RAC2, MYH9, ACTN4,
UBC, RAB1A, COPB1, PGAM5, FAF1, BAG2, WDR20, TPD52, SQSTM1, CBFB, MYO1D, SASS6, DYNC1LI1, SNCAIP, CEP126, VSNL1, ITGB1, BAG6, AP3D1, AP3S1, MCMBP, SSRP1, ELOB, CFL1, SRP14,
IPO7, FLNC, SRP72, CAPZA1, EEF1G, PLEC, CHMP4B, CD9, WRAP73, MAP4, WASHC4, CAND1, RAB21, PTMS, WASHC2C, RPRD1B, ARHGEF7, PRKAB2, PRRC1, CSTF2, CDK1, ITGA3, KEAP1, SAMHD1, VWA8,
DNAJC7, CDC42, SNX2, SARNP, MARCKSL1, PSMD2, AKAP8L, MYL6, HUWE1, SRP54, SEPTIN9, RAB7A, NAA38, RAB5B, GET3, TMEM256, ETF1, SEPTIN7, ITGA6, MYH14, ACTN1, LRRC57, ABO, RABEP2, CD44,
PSME3, EPB41L2, NACA, SOD2, SEPTIN2, CNN2, PTGFRN, RAB5C, CLTC, FEN1, LDHA, HLA-B, SEPTIN11, ELOC, SEC61B, PFAS, IFIT5, MAD2L1, UBAC2
